# MPNST724

Organism: Homo sapiens
Source: Harmonizome dataset DepMap CRISPR Gene Dependency
Set type: cell line
Association: gene-cell line associations by sensitivity of cell line to gene knockdown
Measurement: relative cell proliferation

Malignant Peripheral Nerve Sheath Tumor cell line (Cancer Dependency Map)

Genes (202):
ZNF827, LPAR1, ALKBH8, COMMD2, SRC, SLC25A37, TPCN1, ATP6V0A1, SEC23A, CD44, OLFML2A, GDAP2, OR13C5, RSU1, APOL3, FRS2, SIDT1, LRRC26, EVPLL, SERGEF, NUDCD2, TNKS, CWF19L1, TMEM14A, TSLIG2,
DRG2, ZBED2, RIC8A, PDS5B, COMMD9, EPN1, TRAT1, DUS1L, RAB5C, UBALD1, PTPN1, MTCH1, FYN, COMMD3, TRPM1, BCL10, PPP4R1, BCAR3, COMMD4, MON2, OR4K14, FGFR1, PXK, SMAP2, FBXO10,
FOXF1, BACH1, CLN6, GZF1, ALG6, SMARCC2, ITGA5, TNR, VMAC, ELK3, ASNS, EGLN1, ZFHX2, PRDM8, PHF20L1, SLC31A2, PLPPR4, DENND1A, STX7, SIGLEC5, ABHD4, WASHC4, RIMBP3, ELAVL1, JUN,
ZYX, RNASEH2A, TRIT1, NHERF2, SLC39A9, SMPD4, TEAD1, MARK3, EIF2AK4, GOLT1B, GPR176, NUDT6, SIX6, MSN, C19orf25, PPP1R21, IL25, GUCY1B1, PEMT, LAMC3, TMED4, PGLS, ESCO2, GTF3C6, KYAT3,
POLE4, GAS2L1, ALG8, BCAR1, NPAS2, VPS35L, SAFB, ELMO2, NFIX, TNNI1, C3orf38, PAK4, SPATS2, ZDHHC5, MCC, LZIC, TOMM5, OR1F1, LIN7C, ADAT2, MTF1, INTS13, CCDC185, AP1G1, ATRN,
TAFA5, WASHC3, TECR, LRIG2, TMEM52B, FRY, PELI2, KHDRBS2, C1QL4, CCDC22, ANKRA2, RNASEH2C, KRT18, NXPE3, RNF166, GFAP, DNAJC19, ESRRA, FBXO6, ANXA8, CLCNKB, TSLIG3B, CMIP, OR4L1, SAMD9,
RPRM, SCLT1, CCDC93, SREBF1, SACS, SLC44A5, DENND6A, GLRX, SNX7, CCL25, TBC1D28, NEURL4, LRIG1, MIGA1, INHBC, STX8, AP1B1, OR4K2, PKN2, XKR9, VCL, ZNF438, ASB4, NTRK3, DDX1,
TIPE1, NFAT5, PIP4P2, CLCN3, ALOX12, SLC13A2, IL17D, ZC3H10, RTRAF, NR4A3, SKIC3, VPS45, PCNX1, MPRIP, MPLKIP, GAN, ARHGAP5, DOCK4, FCHO2, PIK3C2G, SOCS3, ZW10, JDP2, TNS1, ARSG,
PRKG1, SGTB

Link: https://depmap.org/portal/cell_line/ACH-002710
